positive regulation of type IV hypersensitivity
Bos taurus, Gene Ontology annotations

Any process that activates or increases the frequency, rate or extent of type IV hypersensitivity, a type of inflammatory response.

Identifier: GO:0001809
Synonyms: up regulation of type IV hypersensitivity; up-regulation of type IV hypersensitivity; upregulation of type IV hypersensitivity
Parent terms: is a regulation of type IV hypersensitivity; is a positive regulation of T cell mediated immunity; is a positive regulation of hypersensitivity
Regulates: positively regulates type IV hypersensitivity
Aspect: biological process
Evidence codes: ISS sequence or structural similarity

Genes annotated directly (1):
- ZP3 (zona pellucida glycoprotein 3): involved in, ISS
